Organism: Xenopus laevis
Source: Alliance of Genome Resources disease annotations
Evidence codes: IEA electronic annotation

Associated genes (1):
- mocs3.L: implicated via orthology, IEA based on MOCS3 (Hsa)

Further genes annotated to more specific terms (4):
mocs1.L, mocs2.L, gphn.S, gphn.L

Disease: molybdenum cofactor deficiency
A metal metabolism disease characterized by encephalopathy that worsens over time resulting from the absence of molybdenum cofactor which leads to accumulation of toxic levels of sulphite and neurological damage.
Identifier: DOID:0111165
Synonyms: combined deficiency of sulfite oxidase, xanthine dehydrogenase and aldehyde oxidase; COMBINED MOLYBDOFLAVOPROTEIN ENZYME DEFICIENCY; MOCOD
Parent terms: is a metal metabolism disorder
Child terms with annotated genes: molybdenum cofactor deficiency type B (1); molybdenum cofactor deficiency type A (1); molybdenum cofactor deficiency type C (2)
